Organism: Homo sapiens
Source: Enrichr library BioPlex 2017
Set type: proteins that physically interact with the named protein or belong to its complex
Resource: http://bioplex.hms.harvard.edu/

Genes (22):
- CCDC107 (coiled-coil domain containing 107)
- CD79B (CD79b molecule)
- CD83 (CD83 molecule)
- DPEP1 (dipeptidase 1)
- ENTREP1 (endosomal transmembrane epsin interactor 1)
- ENTREP3 (endosomal transmembrane epsin interactor 3)
- EVA1C (eva-1 homolog C)
- HAVCR2 (hepatitis A virus cellular receptor 2)
- HS3ST2 (heparan sulfate-glucosamine 3-sulfotransferase 2)
- IL18RAP (interleukin 18 receptor accessory protein)
- KCNS3 (potassium voltage-gated channel modifier subfamily S member 3)
- LRRTM1 (leucine rich repeat transmembrane neuronal 1)
- LTF (lactotransferrin)
- NAGK (N-acetylglucosamine kinase)
- PCDHA3 (protocadherin alpha 3)
- PCDHB7 (protocadherin beta 7)
- PCDHGB4 (protocadherin gamma subfamily B, 4)
- PIGP (phosphatidylinositol glycan anchor biosynthesis class P)
- THBS2 (thrombospondin 2)
- TRAF1 (TNF receptor associated factor 1)
- VWCE (von Willebrand factor C and EGF domains)
- ZNRF4 (zinc and ring finger 4)

Gene set: PIGA
